Organism: Mus musculus
Source: Mouse Genome Informatics, Mammalian Phenotype annotations of single-gene genotypes

Genes whose perturbation gives this phenotype (7):
- Bmp4 (bone morphogenetic protein 4): Bmp4<tm2Blh>/Bmp4<+> PMID:10749566
- Foxc1 (forkhead box C1): Foxc1<ch>/Foxc1<ch> PMID:10704385
- Gen1 (GEN1, Holliday junction 5' flap endonuclease): Gen1<Tn(pb-Act-RFP)1.1Zhu>/Gen1<Tn(pb-Act-RFP)1.1Zhu> PMID:29483821; Gen1<Tn(pb-Act-RFP)1.1Zhu>/Gen1<+> PMID:29483821
- Lzts2 (leucine zipper, putative tumor suppressor 2): Lzts2<tm1.1Zsu>/Lzts2<tm1.1Zsu> PMID:21949185
- Pax2 (paired box 2): Pax2<1Neu>/Pax2<+> PMID:17881463
- Ret (ret proto-oncogene): Ret<tm11(RET)Jmi>/Ret<tm11(RET)Jmi> PMID:16452504; Ret<tm8(RET)Jmi>/Ret<tm8(RET)Jmi> PMID:16452504
- Spry1 (sprouty RTK signaling antagonist 1): Spry1<tm1.1Jdli>/Spry1<tm1.1Jdli> PMID:15691764

Phenotype: ectopic ureteric bud
ureteric bud(s) are not located in the normal or expected position
Identifier: MP:0010980
Synonyms: ectopic UB
Parent terms: is a abnormal ureteric bud morphology
